Organism: Rattus norvegicus
Source: Gene Ontology annotations
Aspect: biological process
Further genes annotated only to more specific terms: 655
Evidence codes: IBA biological aspect of ancestor; IDA direct assay; IEA electronic annotation; IEP expression pattern; IMP mutant phenotype; ISO sequence orthology; ISS sequence or structural similarity; NAS non-traceable author statement; TAS traceable author statement

Genes annotated directly (11):
- Bcl10 (BCL10, immune signaling adaptor): involved in, ISS; IEA; ISO
- Bid (BH3 interacting domain death agonist): involved in, IMP PMID:25623406
- Casp2 (caspase 2): involved in, TAS PMID:9427555; IEA
- Gsdme (gasdermin E): involved in, IEA; ISO
- Nradd (neurotrophin receptor associated death domain): involved in, IEA
- Pdcd2: involved in, IEP PMID:2072913
- Pjvk (pejvakin): involved in, IEA
- Rnf130 (ring finger protein 130): involved in, IBA; ISO; ISS PMID:13679316
- Stk17b (serine/threonine kinase 17b): involved in, IDA PMID:11481038
- Taf9b (TATA-box binding protein associated factor 9b): involved in, IEP PMID:9168994
- Trib3 (tribbles pseudokinase 3): involved in, NAS PMID:10329375

Genes annotated directly: involved in, IBA (4):
- Htra1 (HtrA serine peptidase 1)
- Htra2 (HtrA serine peptidase 2)
- Htra4 (HtrA serine peptidase 4)
- Ninj2 (ninjurin 2)

Genes annotated directly: acts upstream of or within, ISO (5):
- Gas1 (growth arrest-specific 1)
- P2rx7 (purinergic receptor P2X 7)
- Lipa (lipase A, lysosomal acid type)
- Gatad2a (GATA zinc finger domain containing 2A)
- Npc1 (NPC intracellular cholesterol transporter 1)

Genes annotated directly: involved in, ISO (4):
- Capn3 (calpain 3)
- Pkm (pyruvate kinase M1/2)
- Ppif (peptidylprolyl isomerase F)
- Prickle1 (prickle planar cell polarity protein 1)

GO term: programmed cell death
A process which begins when a cell receives an internal or external signal and activates a series of biochemical events (signaling pathway). The process ends with the death of the cell.
Identifier: GO:0012501
Parent terms: is a cell death
Child terms with annotated genes: apoptotic process (615); programmed cell death involved in cell development (12); symbiont-induced defense-related programmed cell death (1); autophagic cell death (8); cornification (11); programmed necrotic cell death (30); programmed cell death in response to reactive oxygen species (5); ferroptosis (5); granzyme-mediated programmed cell death signaling pathway (11); pyroptotic cell death (5); mitochondrial outer membrane permeabilization involved in programmed cell death (18)
